Disease: hemochromatosis type 3
Species: Mus musculus
Database: Rat Genome Database disease ontology annotations
Description: A hemochromatosis that has material basis in homozygous or compound heterozygous mutation in the TFR2 gene on chromosome 7q22.
Identifier: DOID:0111030
Synonyms: Hemochromatosis due to defect in transferrin receptor 2; hereditary hemochromatosis type 3; HFE3; TFR2-RELATED CONDITION; TFR2-related hemochromatosis
Parent terms: is a hemochromatosis
Evidence codes: IAGP association of genotype and phenotype; ISO sequence orthology

Genes annotated directly (1):
- Tfr2 (transferrin receptor 2): IAGP from MouseDO; ISO from CTD; ISO from OMIM; 2 more
